GO term: glomus development
Species: Xenopus laevis
Database: Gene Ontology annotations
Description: The progression of the glomus over time from its initial formation until its mature state. The glomus forms from the splanchnic intermediate mesoderm and is the vascularized filtration unit, filtering the blood before it enters the tubules. The glomus is external to the nephron and extends over more than one body segment.
Identifier: GO:0072013
Synonyms: pronephric glomus development
Parent terms: is a animal gross anatomical part developmental process; part of pronephros development
Aspect: biological process
Evidence codes: IEA electronic annotation; IEP expression pattern; IMP mutant phenotype

Genes annotated directly (6):
- tcf21.L (transcription factor 21 L homeolog): acts upstream of or within, IMP PMID:20431116
- hey1.S (hes related family bHLH transcription factor with YRPW motif 1 S homeolog): acts upstream of or within, IMP PMID:16818449
- wt1.S (WT1 transcription factor S homeolog): acts upstream of or within, IMP PMID:16818449; IMP PMID:9758706; IEA
- lmx1b.S (LIM homeobox transcription factor 1, beta, gene 1 S homeolog): acts upstream of or within, IEP PMID:12755330; IMP PMID:18687324
- wt1.L (WT1 transcription factor L homeolog): acts upstream of or within, IMP PMID:16818449; IEA
- wnt4.L (Wnt family member 4 L homeolog): acts upstream of or within, IMP PMID:19793883
